DEFB106B (Homo sapiens): relations recorded in curated interaction databases

DEFB106B interacts with ALOX12B (BioGRID) [PMID 33961781]; CDSN (BioGRID) [PMID 33961781]; CEMIP2 (BioGRID) [PMID 33961781]; CES3 (BioGRID) [PMID 33961781]; CST6 (BioGRID) [PMID 33961781]; CTSV (BioGRID) [PMID 33961781]; EMC3 (BioGRID) [PMID 33961781]; EMC4 (BioGRID) [PMID 33961781]; EMC7 (BioGRID) [PMID 33961781]; EMC8 (BioGRID) [PMID 33961781]; IL37 (BioGRID) [PMID 33961781]; PCYOX1L (BioGRID) [PMID 33961781]; POF1B (BioGRID) [PMID 33961781]; RNASE7 (BioGRID) [PMID 33961781]; SERPINB7 (BioGRID) [PMID 33961781]; TGM1 (BioGRID) [PMID 33961781].